Peroxisome Biogenesis Disorder, Complementation Group D
Homo sapiens, Enrichr library DisGeNET

Set type: genes associated with a disease
Resource: https://www.disgenet.org

Genes (14):
SRY CYBA TNFSF13B IL4 G6PD IL1A TBC1D9 PEX16 CAT MT-CYB DECR1 ABCB1 CYBB IL1B
